Rhodococcus erythropolis: curated Gene Ontology annotations
Source: UniProt-GOA
Evidence codes: EXP inferred from experiment; IDA direct assay; IGC genomic context; IPI physical interaction; ISS sequence or structural similarity

cytoplasm (cellular component, GO:0005737)
- dszB (2'-hydroxybiphenyl-2-sulfinate desulfinase): located in, ISS

proteasome complex (cellular component, GO:0000502)
- arc (Proteasome-associated ATPase): part of, IGC PMID:9514743

proteasome core complex, alpha-subunit complex (cellular component, GO:0019773)
- prcA1 (Proteasome subunit alpha 1): part of, IDA PMID:16843899; part of, IDA PMID:7583123; part of, IDA PMID:14659753
- prcA2 (Proteasome subunit alpha 2): part of, IDA PMID:7583123; part of, IDA PMID:9000518

proteasome core complex, beta-subunit complex (cellular component, GO:0019774)
- prcB2 (Proteasome subunit beta 2): part of, IDA PMID:9000518; part of, IDA PMID:7583123
- prcB1 (Proteasome subunit beta 1): part of, IDA PMID:16843899; part of, IDA PMID:14659753; part of, IDA PMID:9000518

proteasome-activating nucleotidase complex (cellular component, GO:0022623)
- arc: part of, IGC PMID:9514743

methanol oxidation (biological process, GO:0015946)
- thcE (Methanol:N,N-dimethyl-4-nitrosoaniline oxidoreductase): involved in, ISS

proteasomal protein catabolic process (biological process, GO:0010498)
- prcA1: involved in, IDA PMID:9000518; involved in, IDA PMID:7583123
- arc: involved in, IGC PMID:9514743
- prcA2: involved in, IDA PMID:9000518; involved in, IDA PMID:7583123
- prcB2: involved in, IDA PMID:9000518; involved in, IDA PMID:7583123
- prcB1: involved in, IDA PMID:9000518; involved in, IDA PMID:7583123

2'-hydroxybiphenyl-2-sulfinate desulfinase activity (molecular function, GO:0018740)
- dszB: enables, ISS

ATP hydrolysis activity (molecular function, GO:0016887)
- arc: enables, IDA PMID:9514743

CTPase activity (molecular function, GO:0043273)
- arc: enables, IDA PMID:9514743

FMN reductase (NADH) activity (molecular function, GO:0052874)
- dszD (NADH:FMN oxidoreductase): enables, ISS

NADPH binding (molecular function, GO:0070402)
- thcE: enables, ISS

aliphatic aldoxime dehydratase activity (molecular function, GO:0034013)
- oxd (Aliphatic aldoxime dehydratase): enables, EXP PMID:19740758; enables, EXP PMID:16233624

amidase activity (molecular function, GO:0004040)
- aam (Acylamidase): enables, IDA PMID:21073421

aminoacylase activity (molecular function, GO:0004046)
- aam: enables, IDA PMID:21073421

aryl-acylamidase activity (molecular function, GO:0047680)
- aam: enables, IDA PMID:21073421

barbiturase activity (molecular function, GO:0047694)
- bar (Barbiturase): enables, EXP PMID:11485332; enables, EXP PMID:11748240

dibenzothiophene sulfone monooxygenase (NADH) activity (molecular function, GO:0018679)
- dszA (Dibenzothiophene-sulfone monooxygenase): enables, ISS

endopeptidase activity (molecular function, GO:0004175)
- prcA1: enables, IDA PMID:9000518; enables, IDA PMID:7583123
- prcA2: enables, IDA PMID:9000518; enables, IDA PMID:7583123
- prcB2: enables, IDA PMID:9000518; enables, IDA PMID:7583123
- prcB1: enables, IDA PMID:9000518; enables, IDA PMID:7583123

lactonohydrolase activity (molecular function, GO:0046573)
- mlhB (Monoterpene epsilon-lactone hydrolase): enables, IDA PMID:11157238

magnesium ion binding (molecular function, GO:0000287)
- thcE: enables, ISS

monooxygenase activity (molecular function, GO:0004497)
- P82679 (Monocyclic monoterpene ketone monooxygenase): enables, IDA PMID:20233673

oxidoreductase activity (molecular function, GO:0016491)
- thcE: enables, ISS

protein binding (molecular function, GO:0005515)
- prcA1: enables, IPI with UniProtKB:Q53079 PMID:14659753; enables, IPI with UniProtKB:Q53079 PMID:16843899
- prcB1: enables, IPI with UniProtKB:Q53080 PMID:14659753; enables, IPI with UniProtKB:Q53080 PMID:16843899

zinc ion binding (molecular function, GO:0008270)
- thcE: enables, ISS
